GO term: vacuolar proton-transporting V-type ATPase, V1 domain
Species: Xenopus laevis
Database: Gene Ontology annotations
Description: The V1 domain of a proton-transporting V-type ATPase found in the vacuolar membrane.
Identifier: GO:0000221
Synonyms: vacuolar hydrogen ion-transporting ATPase V1 domain
Parent terms: is a proton-transporting V-type ATPase, V1 domain; part of vacuolar proton-transporting V-type ATPase complex
Aspect: cellular component
Evidence codes: IEA electronic annotation

Genes annotated directly (2):
- atp6v1h.L (ATPase, H+ transporting, lysosomal 50/57kDa, V1 subunit H L homeolog): part of, IEA
- atp6v1h.S (ATPase, H+ transporting, lysosomal 50/57kDa, V1 subunit H S homeolog): part of, IEA
